microRNA set: GO0006468 protein phosphorylation
Species: Rattus norvegicus
Database: miEAA, miRWalk GO mature

microRNAs (20):
rno-miR-30c-5p, rno-miR-30b-5p, rno-miR-24-3p, rno-miR-382-5p, rno-miR-30a-5p, rno-miR-31a-5p, rno-miR-214-3p, rno-miR-15a-5p, rno-miR-290, rno-miR-130a-3p, rno-miR-320-3p, rno-miR-499-5p, rno-miR-30e-5p, rno-miR-16-5p, rno-miR-378a-3p, rno-miR-494-3p, rno-miR-134-5p, rno-miR-322-5p, rno-miR-133b-3p, rno-miR-375-3p
